Organism: Homo sapiens
Source: ChEA3 tissue library, heart
Content: genes co-expressed with the factor in samples of this tissue

Co-expressed genes (300):
MLLT1, CIC, BCAR1, SSBP4, TEAD3, AP2A2, FAAP100, ERF, PCED1A, ADGRA2, GNB2, MED15, AGAP3, DDX49, ZNF512B, TRIR, INTS15, CSNK1D, TTYH3, TADA3, SCAF1, CRTC1, SYDE1, B4GALT3, ZC3H3,
CDC25B, TBC1D10B, NRSN2, LRRC41, RELA, AGPAT1, PACS1, PIK3R2, ARHGDIA, TRAF7, SZRD1, MAP2K2, RING1, CHMP1A, RFNG, EFEMP2, PALM, STX5, RUSF1, ABCD1, HPS1, GIT1, GIPC1, PTDSS2, PPP1R37,
PRR14, TYK2, LMF2, STRN4, REXO1, NCKAP5L, GAK, ARHGAP23, ZNF598, CANT1, SLC12A9, KMT2B, ZNF580, SDC3, PGLS, DEAF1, CMTM3, LZTR1, SLC25A6, RAI1, SUPT5H, MGRN1, SDF4, SNAPC2, MARK4,
CYBA, TMEM115, MAPK7, DXO, PLXNA1, EHD1, RIC8A, B3GAT3, LRFN4, R3HDM4, PGAP6, SIRT6, ABHD17A, PCNX3, PUF60, PIGS, ANAPC2, ZFPM1, AP2A1, LRCH4, MTCH1, FRMD8, MVB12A, PAK4, ITPA,
PPP6R1, RAB40C, EVA1B, PEMT, CAMKK1, INTS1, AKAP17A, RBCK1, CTDSP2, VARS2, SEC24C, EMILIN1, TGFB1I1, ZDHHC8, NFKBIL1, ARF1, C1orf159, CDC42EP5, TRMT2A, CUTA, BRF1, PHRF1, TESK1, FAM32A, KLHL22,
PTPN23, IRF2BPL, CCS, B4GALT2, PTOV1, MYO9B, ADAT3, GLIS2, PNMA1, NISCH, AGRN, TPD52L2, RAVER1, SOX12, SCRIB, ZBTB22, AAR2, RTL8A, GRINA, CBX8, APH1A, FBXL12, IP6K1, PMM1, PTTG1IP,
TMEM240, MUS81, INKA1, ZNF777, KCTD17, DNAL4, RBM42, BACC1, PACS2, FKBP8, ATG4B, PIGQ, BAP1, MLST8, SLC38A10, PGAP3, FAM89B, PPARD, AHDC1, PHF19, EGLN2, INPPL1, ATXN7L3, SGSH, LRRC14,
DRG2, SSR2, WDR6, SLC66A1, PRKAR1B, SH3GLB2, GPS1, KLF16, VPS28, SF3B5, GALNS, MED29, ZBTB48, XPNPEP1, ISOC2, EXOC7, SPPL2B, TMEM86B, MOSPD3, PLXNB2, ZCCHC24, TUBGCP2, TNPO2, INF2, ARF5,
TATDN2, NKIRAS2, PRRC2A, CYTH2, LMAN2, STARD3, STX10, KLHDC8B, CTBP1, TRPC4AP, RPL29, HDAC7, MRPL43, PEF1, IRF2BP1, CD320, ZFPL1, CD99, MARVELD1, NECTIN2, SGSM3, ACTR1A, SLC25A5, PRR5, DPM2,
CADM4, TIGD5, ATP13A1, MAP1S, DHX30, PLXND1, TMEM214, PDLIM7, RXRB, CDK9, TNK2, GPX1, ZNF467, ANXA6, SF3A2, PNKP, EIF3G, CCM2, MBD1, DDR1, LRP5, SLC75A1, FBXW9, STING1, IGHMBP2,
ABHD12, SLC26A11, ARHGAP39, RHBDD2, ZNF783, ANKRD54, UBALD1, RETREG2, PFKL, BOK, MBD3, TMEM94, AKR7A2, CEND1, NT5C, IL17RE, PAXX, CCDC106, SEC13, ZNF469, SH2B1, IFI27L1, EDC3, GPR137, MUM1,
SERTAD3, GUK1, CENPT, NAT14, PIAS4, PYGO2, TEDC1, SIN3B, SBF1, FOXP4, SNX17, RFXANK, XAB2, VPS16, NT5DC2, RHOT2, UCK1, NCS1, RTL8C, SKI, YKT6, ERI3, SELENOO, KDELR1, ADAMTS13

Transcription factor: RARA (retinoic acid receptor alpha)
